Organism: Homo sapiens
Source: Comparative Toxicogenomics Database

Marker or mechanism genes (18):
- COL1A1 (collagen type I alpha 1 chain): PMID 16311067
- COL1A2 (collagen type I alpha 2 chain): PMID 16311067
- CST3 (cystatin C): PMID 16311067
- CTLA4 (cytotoxic T-lymphocyte associated protein 4): PMID 16311067
- CXCL8 (C-X-C motif chemokine ligand 8): PMID 28984080
- FGF2 (fibroblast growth factor 2): PMID 16311067
- IFNG (interferon gamma): PMID 16311067
- IL6 (interleukin 6): PMID 28984080
- LOX (lysyl oxidase): PMID 16311067
- MICA (MHC class I polypeptide-related sequence A): PMID 16311067
- MMP1 (matrix metallopeptidase 1): PMID 16311067
- MMP2 (matrix metallopeptidase 2): PMID 16311067
- MMP9 (matrix metallopeptidase 9): PMID 16311067
- PTGS2 (prostaglandin-endoperoxide synthase 2): PMID 16311067
- TGFB1 (transforming growth factor beta 1): PMID 16311067
- TIMP1 (TIMP metallopeptidase inhibitor 1): PMID 16311067
- TNF (tumor necrosis factor): PMID 16311067
- ZEB1 (zinc finger E-box binding homeobox 1): PMID 26934322

Disease: Oral Submucous Fibrosis
Identifier: MESH:D009914
